# regulation of mRNA metabolic process

Organism: Bos taurus
Source: Gene Ontology annotations
Aspect: biological process
Evidence codes: IEA electronic annotation

Any process that modulates the frequency, rate or extent of mRNA metabolic process.

Genes annotated directly (2):
- APOBEC1 (apolipoprotein B mRNA editing enzyme catalytic subunit 1): involved in, IEA
- PCBP4 (poly(rC) binding protein 4): involved in, IEA

Further genes annotated to more specific terms (195):
ADARB2, AGO2, AGO3, AHCYL1, ALKBH5, ANGEL2, APEX1, ARGLU1, ARID5A, AXIN2, C1QBP, CAPRIN1, CARHSP1, CASC3, CCNL1, CCNL2, CDC73, CDK11, CDK9, CELF3, CELF5, CLP1, CNOT1, CNOT3, CNOT7,
CNOT9, CPEB3, CRYZ, CSDE1, CSTF3, DAZAP1, DCP1A, DCP1B, DCP2, DCPS, DDX17, DDX5, DHX34, DHX36, DHX9, DIS3L2, DND1, E2F1, EIF4A3, ELAVL1, ELAVL4, FAM76B, FASTK, FASTKD1, FASTKD2,
FASTKD3, FASTKD4, FASTKD5, FMR1, FTO, FXR1, FXR2, GTPBP1, GTSF1, H1-2, H1-3, HDAC7, HNRNPA1, HNRNPAB, HNRNPD, HNRNPK, IGF2BP1, IGF2BP3, IKBKE, JMJD6, KAT8, KHDRBS1, KHDRBS2, KHDRBS3, KHSRP,
LARP1, LARP4B, LARP7, LRPPRC, LSM1, MAGOH, MEIOC, METTL14, METTL16, MOV10, MYOD1, NANOS1, NANOS2, NANOS3, NCBP1, NCBP2, NICOL1, NOCT, NOVA2, NRDE2, NSRP1, NUP98, PABPC1, PABPN1L, PAN2,
PAN3, PARN, PATL1, PATL2, PDE12, PIAS4, PIWIL1, PIWIL2, PNLDC1, PNPT1, PRR5L, PRRC2A, PTBP1, PTCD2, PUF60, PUM1, PUM2, QKI, RBFOX1, RBFOX2, RBFOX3, RBM11, RBM14, RBM15, RBM15B,
RBM20, RBM24, RBM25, RBM33, RBM4, RBM47, RBM5, RBM7, RBM8A, RBMXL2, RC3H1, RC3H2, RIDA, RNPS1, ROCK1, RPS6KB1, SAMD4A, SAMD4B, SAP18, SMU1, SNW1, SON, SRPK1, SRPK3, SRRM1,
SRRM4, SRSF1, SRSF10, SRSF12, SRSF2, SRSF3, SRSF6, SRSF7, SYNCRIP, TARDBP, TENT4A, TENT4B, TENT5B, TENT5C, TENT5D, THRAP3, THUMPD2, TIA1, TIRAP, TNRC6A, TNRC6B, TNRC6C, TRA2B, TRAF2, TRAF3IP2,
TRAF5, TUT1, TUT4, TUT7, UPF1, VIM, VIP, WTAP, YBX1, YTHDF1, YTHDF2, YTHDF3, ZC3H12A, ZC3H12B, ZC3H12D, ZC3H14, ZC3HAV1, ZFP36, ZFP36L1, ZFP36L2

Identifier: GO:1903311
Synonyms: regulation of mRNA metabolism
Parent terms: is a regulation of RNA metabolic process
Regulates: regulates mRNA metabolic process
Child terms with annotated genes: regulation of mRNA processing (82); regulation of mRNA catabolic process (122); regulation of mRNA modification (1); regulation of deadenylation-independent decapping of nuclear-transcribed mRNA (1); negative regulation of mRNA metabolic process (56); positive regulation of mRNA metabolic process (75)
